Organism: Homo sapiens
Source: miEAA, NPInter mature

microRNAs (2):
hsa-miR-485-3p, hsa-miR-6884-5p

microRNA set: AC007050.18
